# positive regulation of G1/S transition of mitotic cell cycle (GO:1900087)

Organism: Homo sapiens
Source: miEAA, GO Annotations mature

microRNAs (11):
- hsa-miR-222-3p
- hsa-miR-495-3p
- hsa-miR-520a-3p
- hsa-miR-515-3p
- hsa-miR-29a-3p
- hsa-miR-208a-3p
- hsa-miR-519d-3p
- hsa-miR-372-3p
- hsa-miR-214-3p
- hsa-miR-221-3p
- hsa-miR-520h
